# triggered

Organism: Homo sapiens
Source: Harmonizome dataset GeneRIF Biological Term Annotations
Set type: biological term
Association: gene-biological term associations from literature-supported statements describing functions of genes
Measurement: association by literature curation

Genes (440):
PRMT1, CD40, AZU1, AKT3, PPP1R13L, CLEC7A, SELE, IQGAP1, SKP2, AQP4, KAT2B, NCR3, HMGB1, IRF3, ITGAV, BDNF, STING1, CNBP, STPG1, MMP2, PRKD1, GRID2, POU5F1, CHEK1, FSHR,
CDKN2A, IKBKB, ITPR1, SLC9A3, HRC, PRDX3, CBL, KMT2A, ULK1, AURKB, TRAF6, VAV1, CKM, BECN1, TXNIP, SLC6A4, CDC42, KCNK3, AICDA, SIRT1, SLC1A1, API5, TLR10, BAG6, CEACAM5,
MAP2K4, FLT3, FANCD2, CXCR4, DROSHA, F5, PLG, CDK5, TNFSF4, MECP2, SSH2, EXOC4, ADORA3, CHIT1, LCK, F9, LYN, FOXP1, HCK, ETS2, TERT, CXCR3, SREBF2, PIN1, HLA-DRA,
ACVR1, ITGAM, SNAI2, DYNLT1, PCDH19, TMSB4X, AR, CXCL8, TGFB1, PTPRJ, ATR, MEF2B, GLTP, SMC1A, TOR1A, CARTPT, PMAIP1, SFRP1, F2RL1, TRA, PRKAB1, GP1BA, SAR1A, PNLIP, IL1B,
CRKL, MIR101-1, XIAP, ITGB2, CDK1, USP18, HK2, MAP3K7, HCLS1, FERMT3, CD83, CHEK2, MAPK14, BCL2L10, GFER, HTT, STAU1, MYD88, TLR4, VHL, MIR29B1, MEF2A, FKBP5, ERBB2, ALOX5,
BGLAP, MEP1A, LTA, RNASE3, MIR145, KCNQ1, CCL5, CREB1, CD4, EIF2AK2, S100A8, BCLAF1, CLIP3, STAT3, KCTD8, H2AX, ARF1, AGER, TP53, JAK2, TRIP13, FGF7, LRP1, CISD1, HK1,
CTNNB1, MCM10, CCR2, CCN1, CXCL12, ITGB3, HGF, GPR39, BACE1, NME1, GADD45A, DNM1L, CASP9, ADD1, ITGB1, BAD, MIR449A, RB1, CASP3, RBCK1, EP300, BIRC3, P2RY13, PRKAA1, RAC1,
MTMR3, SNCA, GOLM1, VCAN, TACR1, CCL7, ST6GAL1, MET, CDK2, ADCY5, IRF7, CD44, KCNMA1, LGALS1, COP1, HBB, IRS1, SPHK1, GRM1, NTS, FLCN, TLR3, FCRL3, IFNG, P2RX7,
TNFSF13B, MAP3K15, TAB1, MAP3K5, MICA, MIR210, CDKN2B, SMAD2, CTLA4, CD74, NOTCH1, INSIG1, TLR2, PTPN1, HPCA, GNAQ, SMPD3, REST, CASP6, ABCC3, BAK1, F3, FGFR2, NHERF1, DSP,
PRKD2, FCER1A, MUC2, HMGA1, SELPLG, JAG1, EGF, EPHB1, BAX, F2R, LGALS8, IFNB1, KARS1, APLN, ITGB3BP, LMNA, PML, CCL26, PRKN, GSK3B, SQSTM1, ITPR3, BID, CBLL1, TFE3,
IL33, FGF10, LY6D, PIK3R1, IFNA1, CACNA1G, VDR, BNIP3, ADAMTS13, CCL2, CD40LG, MAPK1, PTN, CD36, NTRK1, FPR2, MACC1, ITGB6, ATXN2, RHOA, GHRL, APP, DKK1, CDH1, DUOX2,
KRIT1, YAP1, GP6, RUSC2, MAPK9, FGFR3, SELP, LRRK1, HTN3, ITGA2, RHO, CD244, TRAF2, PPARG, SOD1, TSC2, OTC, LGALS3, CASP2, TLR8, RYR1, SENP1, SH2B3, BIRC5, CRP,
PRLR, GPR4, SP1, FOS, PRKCZ, S100A9, NBN, MLLT11, STIL, IL1A, CD86, MAPK3, FLI1, SRI, BMP7, MMP3, INSIG2, RTL1, GPLD1, VDAC1, P2RY1, NFKB1, CCN3, FAS, HLA-G,
F2, IL4, CDH5, DEDD, CREB3, DAXX, CHD5, ID3, CD163, CD28, ABCB1, IGFBP3, IL6, IL27, PPP4R1, ADAR, ANGPT1, IL18, CYTH2, RAB4A, PDGFRB, TRPV2, DICER1, TRPV1, CASP4,
ESRRA, CACNA1A, HTRA2, MIR451A, B2M, ITGA2B, ITGA5, ITGB8, EDN1, TNF, TLR7, CNR1, CD8A, CFLAR, EXOC1, TLR5, PRKCD, FCGR3A, CCND2, GZMK, TGFBR2, ACTG1, RNASEL, CXCL1, BRCA2,
HBEGF, EREG, DHX58, TRPC1, MLXIP, SLAMF1, MMP1, DIRAS3, TERF2, IL20, CEBPB, FASLG, SYK, MYOG, ITGAL, ROMO1, USP2, IL2, ATP4B, CBS, CD80, CDKN1A, CAV1, CASP8, ADIPOQ,
HIF1A, ICOSLG, ABL1, ATM, RYR2, BCL2, STAT5B, APOH, FUS, FPR1, AGGF1, GPER1, BCL2L11, PNPLA3, EGFR, MEF2C, NOTCH3, ALS2, NPC1, DIABLO, CEACAM1, DYSF, PSEN1, MAPK8, STIM1,
MCL1, APOL1, IFIH1, MAP4, MYC, MIR548M, ZBP1, RIGI, VEGFA, OGT, JUN, CR2, PINK1, BIRC2, SREBF1
